Set: Nuclear Receptor transcription pathway
Species: Homo sapiens
Database: Harmonizome dataset Reactome Pathways 2024
Link: https://reactome.org/PathwayBrowser/#/R-HSA-383280
Set type: pathway
Association: protein-pathway associations from curated pathways
Measurement: association by literature curation

Genes (53):
AR, ESR1, ESR2, ESRRA, ESRRB, ESRRG, HNF4A, HNF4G, MED1, NCOR1, NCOR2, NR0B1, NR0B2, NR1D1, NR1D2, NR1H2, NR1H3, NR1H4, NR1I2, NR1I3, NR2C1, NR2C2, NR2C2AP, NR2E1, NR2E3,
NR2F1, NR2F6, NR3C1, NR3C2, NR4A1, NR4A2, NR4A3, NR5A1, NR5A2, NR6A1, NRBF2, NRBP1, PGR, PPARA, PPARD, PPARG, RARA, RARB, RARG, RORA, RORB, RORC, RXRA, RXRB, RXRG,
THRA, THRB, VDR
